# Abnormal Head Shape (MP:0011495)

Organism: Mus musculus
Source: Enrichr library KOMP2 Mouse Phenotypes 2022
Set type: genes associated with a phenotype
Resource: https://www.mousephenotype.org/

Genes (28):
- Anapc15 (anaphase promoting complex C subunit 15)
- Atp13a1 (ATPase type 13A1)
- Axin2 (axin 2)
- Cep135 (centrosomal protein 135)
- Cep290 (centrosomal protein 290)
- Cnnm2 (cyclin M2)
- Dzip1l (DAZ interacting protein 1-like)
- Ebf2 (early B cell factor 2)
- Enkur (enkurin, TRPC channel interacting protein)
- Gramd1b (GRAM domain containing 1B)
- Grhl2 (grainyhead like transcription factor 2)
- Hesx1 (homeobox gene expressed in ES cells)
- Hmox1 (heme oxygenase 1)
- Kcnj13 (potassium inwardly-rectifying channel, subfamily J, member 13)
- Kif1b (kinesin family member 1B)
- Nxn (nucleoredoxin)
- Phgdh (3-phosphoglycerate dehydrogenase)
- Pkdcc (protein kinase domain containing, cytoplasmic)
- Rbm45 (RNA binding motif protein 45)
- Rexo1 (REX1, RNA exonuclease 1)
- Sec24b (SEC24 homolog B, COPII coat complex component)
- Slc25a1 (solute carrier family 25 (mitochondrial carrier, citrate transporter), member 1)
- Slc35d1 (solute carrier family 35 (UDP-glucuronic acid/UDP-N-acetylgalactosamine dual transporter), member D1)
- Slmap (sarcolemma associated protein)
- Snx3 (sorting nexin 3)
- Tmem132a (transmembrane protein 132A)
- Tmem209 (transmembrane protein 209)
- Ubn2 (ubinuclein 2)
